Organism: Homo sapiens
Source: Harmonizome dataset Sanger Dependency Map Cancer Cell Line Proteomics
Set type: cell line
Association: gene-cell line associations by differential expression of genes across cell lines
Measurement: protein expression by mass spectrometry

Higher abundance (100):
- PUM2 (pumilio RNA binding family member 2)
- STIP1 (stress induced phosphoprotein 1)
- PRKDC (protein kinase, DNA-activated, catalytic subunit)
- SNRPA1 (small nuclear ribonucleoprotein polypeptide A')
- HEMK2 (HemK methyltransferase 2, ETF1 glutamine and histone H4 lysine)
- DNAJB4 (DnaJ heat shock protein family (Hsp40) member B4)
- OTUB1 (OTU deubiquitinase, ubiquitin aldehyde binding 1)
- SEC24C (SEC24 homolog C, COPII component)
- PLD4 (phospholipase D family member 4)
- LYPLA1 (lysophospholipase 1)
- HMGN1 (high mobility group nucleosome binding domain 1)
- ADIRF (adipogenesis regulatory factor)
- MRPL9 (mitochondrial ribosomal protein L9)
- NR4A2 (nuclear receptor subfamily 4 group A member 2)
- ACACA (acetyl-CoA carboxylase alpha)
- PM20D2 (peptidase M20 domain containing 2)
- CNDP2 (carnosine dipeptidase 2)
- SPOUT1 (SPOUT domain containing methyltransferase 1)
- TM7SF2 (transmembrane 7 superfamily member 2)
- SACM1L (SAC1 like phosphatidylinositide phosphatase)
- SIDT1 (SID1 transmembrane family member 1)
- HEBP2 (heme binding protein 2)
- AR (androgen receptor)
- FASN (fatty acid synthase)
- LIG3 (DNA ligase 3)
- RAB35 (RAB35, member RAS oncogene family)
- CAND1 (cullin associated and neddylation dissociated 1)
- DHRS7 (dehydrogenase/reductase 7)
- CMBL (carboxymethylenebutenolidase homolog)
- NMRK2 (nicotinamide riboside kinase 2)
- LOC101060177
- ACSL3 (acyl-CoA synthetase long chain family member 3)
- MARK2 (microtubule affinity regulating kinase 2)
- MGST2 (microsomal glutathione S-transferase 2)
- PMVK (phosphomevalonate kinase)
- PPP6R3 (protein phosphatase 6 regulatory subunit 3)
- VRK3 (VRK serine/threonine kinase 3)
- ASB9 (ankyrin repeat and SOCS box containing 9)
- LOC105369747 (uncharacterized LOC105369747)
- NAPA (NSF attachment protein alpha)
- SRRT (serrate, RNA effector molecule)
- BAD (BCL2 associated agonist of cell death)
- DYNLL2 (dynein light chain LC8-type 2)
- CARS2 (cysteinyl-tRNA synthetase 2, mitochondrial)
- NUDT21 (nudix hydrolase 21)
- RAD23B (RAD23 nucleotide excision repair protein B)
- CBR4 (carbonyl reductase 4)
- ERH (ERH mRNA splicing and mitosis factor)
- PRDX5 (peroxiredoxin 5)
- KLC2 (kinesin light chain 2)
- DPYD (dihydropyrimidine dehydrogenase)
- BCAT2 (branched chain amino acid transaminase 2)
- MBNL1 (muscleblind like splicing regulator 1)
- SH3BP4 (SH3 domain binding protein 4)
- APOD (apolipoprotein D)
- IDH3B (isocitrate dehydrogenase (NAD(+)) 3 non-catalytic subunit beta)
- CCAR1 (cell division cycle and apoptosis regulator 1)
- DDX23 (DEAD-box helicase 23)
- FAS (Fas cell surface death receptor)
- HSPA9 (heat shock protein family A (Hsp70) member 9)
- U2AF2 (U2 small nuclear RNA auxiliary factor 2)
- C1orf174 (chromosome 1 open reading frame 174)
- ARFGEF3 (ARFGEF family member 3)
- MYO6 (myosin VI)
- C1orf116 (chromosome 1 open reading frame 116)
- RDH11 (retinol dehydrogenase 11)
- RTN3 (reticulon 3)
- UAP1L1 (UDP-N-acetylglucosamine pyrophosphorylase 1 like 1)
- USP10 (ubiquitin specific peptidase 10)
- SLC25A10 (solute carrier family 25 member 10)
- PRMT1 (protein arginine methyltransferase 1)
- CORO1B (coronin 1B)
- NAAA (N-acylethanolamine acid amidase)
- NDRG1 (N-myc downstream regulated 1)
- GNPNAT1 (glucosamine-phosphate N-acetyltransferase 1)
- RPRD1A (regulation of nuclear pre-mRNA domain containing 1A)
- ARHGEF7 (Rho guanine nucleotide exchange factor 7)
- PPP1R14B (protein phosphatase 1 regulatory inhibitor subunit 14B)
- DDX39A (DExD-box helicase 39A)
- MCTP1 (multiple C2 and transmembrane domain containing 1)
- DPP7 (dipeptidyl peptidase 7)
- UBE2E1 (ubiquitin conjugating enzyme E2 E1)
- PRPF8 (pre-mRNA processing factor 8)
- PITPNA (phosphatidylinositol transfer protein alpha)
- AARS2 (alanyl-tRNA synthetase 2, mitochondrial)
- CKS1B (CDC28 protein kinase regulatory subunit 1B)
- RAB1B (RAB1B, member RAS oncogene family)
- NDUFV3 (NADH:ubiquinone oxidoreductase subunit V3)
- REXO2 (RNA exonuclease 2)
- DICER1 (dicer 1, ribonuclease III)
- XRCC1 (X-ray repair cross complementing 1)
- PTGR1 (prostaglandin reductase 1)
- STEAP2 (STEAP2 metalloreductase)
- DDX39B (DExD-box helicase 39B)
- SCYL1 (SCY1 like pseudokinase 1)
- IDH1 (isocitrate dehydrogenase (NADP(+)) 1)
- DCXR (dicarbonyl and L-xylulose reductase)
- ACSS1 (acyl-CoA synthetase short chain family member 1)
- RAB14 (RAB14, member RAS oncogene family)
- PDHB (pyruvate dehydrogenase E1 subunit beta)

Lower abundance (99):
HLA-A, TCEAL3, PHF8, CLIP1, LMO4, KNTC1, RFFL, SCUBE1, NRM, PNPLA6, BMP2K, STX4, SDC4, BCAR3, HMBOX1, RNF25, ZC3H18, SACK1F, HAO2, ARHGAP18, XYLT1, SIVA1, RIN1, ATG7, TXNDC5,
LASP1, WDR41, ARHGEF2, NUP153, C11orf16, CD36, PTPRK, PEX16, RPGRIP1L, SHKBP1, BCL7C, IFI16, ZKSCAN2, YIPF1, CC2D1A, CLSPN, WDR27, TRIM44, COL19A1, CNN2, OSBPL11, AGPAT1, NEU1, EPHA2, PTER,
GNG4, EXOC6B, GGT7, TACSTD2, ARSB, FSCN1, CEP290, AMDHD2, APC2, ST3GAL4, MAN1A2, PIK3R1, TJP3, CCDC175, PCSK1N, IGF2BP2, CRYZ, SLC3A2, FBXL8, STAT3, GUK1, COL18A1, RYBP, GLCCI1, PRKRIP1,
SMTN, MSN, PUM3, CAVIN1, GATA2, C1QTNF6, RSL24D1, HS2ST1, NLRX1, NEDD1, CMTM6, EMC8, BASP1, DHX33, TAGLN2, MCCC2, ARSA, TCHHL1, MFSD6, SNAP25, CCDC22, GBP1, LRIF1, ACTBL2

Gene list: VCaP
Link: https://cellmodelpassports.sanger.ac.uk/passports/SIDM01077
